Organism: Homo sapiens
Source: MSigDB C2, Enrichment Map gene sets

Genes (25):
- GAS2 (growth arrest specific 2)
- RELA (RELA proto-oncogene, NF-kB subunit)
- CASP9 (caspase 9)
- CASP8 (caspase 8)
- NFKB1 (nuclear factor kappa B subunit 1)
- BCL2 (BCL2 apoptosis regulator)
- TRAF2 (TNF receptor associated factor 2)
- CASP3 (caspase 3)
- BIRC3 (baculoviral IAP repeat containing 3)
- CASP6 (caspase 6)
- TNFSF10 (TNF superfamily member 10)
- SPTAN1 (spectrin alpha, non-erythrocytic 1)
- CASP10 (caspase 10)
- TRADD (TNFRSF1A associated via death domain)
- DFFB (DNA fragmentation factor subunit beta)
- NFKBIA (NFKB inhibitor alpha)
- DFFA (DNA fragmentation factor subunit alpha)
- APAF1 (apoptotic peptidase activating factor 1)
- BIRC2 (baculoviral IAP repeat containing 2)
- CHUK (component of inhibitor of nuclear factor kappa B kinase complex)
- MAP3K14 (mitogen-activated protein kinase kinase kinase 14)
- FADD (Fas associated via death domain)
- LMNA (lamin A/C)
- TNFRSF25 (TNF receptor superfamily member 25)
- RIPK1 (receptor interacting serine/threonine kinase 1)

Pathway: BIOCARTA_DEATH_PATHWAY
